Organism: Homo sapiens
Source: MSigDB 2026.2.Hs, WikiPathways

Members (108):
FEZ2, NUP98, UBE2N, TUBGCP2, GABRG2, NUP58, CDKN2A, NUP54, NUP107, NUP133, TACR3, PRKCZ, SNORD109A, TPR, SEC13, NPAP1, GNRH1, CCND2, SNORD108, TYR, LHB, RAE1, HERC2, NDC1, CDK6,
FMR1, CYFIP1, NUP160, GHRH, BDNF, PCM1, MKRN3, SLC45A2, CCND1, GOLGA6L2, OXT, NUP37, NUP210, NUP93, TUBGCP5, RB1, BBS4, OCA2, GABRG1, AAAS, SEH1L, UBE3A, POM121, NHLH2, SNORD109B,
SNORD64, NUP50, NUP155, CDKN2C, HTR2C, GABRA5, PWRN2, GABRD, CGA, TP53, SNRPN, MDM4, NUP35, CDK4, NUP88, E2F1, NUP42, TUBGCP4, NUP153, RNF8, NUP62, NUP85, NDN, NUP43, GOLGA8S,
DLX5, TUBGCP3, NUP214, FSHB, PCSK1, NGF, NUP188, INS, POMC, GHRL, GABRG3, GABRB3, GABRR1, SNURF, AHCTF1, GABRR3, MSX1, GABRR2, GLE1, KISS1, MAGEL2, CDKN2B, NIPA2, NUP205, ATP10A,
PWRN1, TUBGCP6, FEZ1, NIPA1, MDM2, CDC6, RANBP2, EIF4E

Gene list: WP_PRADER_WILLI_AND_ANGELMAN_SYNDROME
Prader Willi and Angelman syndrome
Exact source: WP3998
